# GCN2-mediated signaling

Organism: Candidozyma auris
Source: Gene Ontology annotations
Aspect: biological process
Evidence codes: IEA electronic annotation

A series of reactions in which a signal is passed on to downstream proteins within the cell via GCN2 (also known as EIF2AK4), an intracellular protein kinase that is activated by stress signals, such as amino acid starvation.

Genes annotated directly (1):
- B9J08_005458: acts upstream of or within, IEA

Identifier: GO:0140469
Synonyms: EIF2AK4-mediated signaling
Parent terms: is a integrated stress response signaling
